short digit
Homo sapiens, Harmonizome dataset HPO Gene-Disease Associations

One or more digit that appears disproportionately short compared to the hand/foot, whereby either the entire digit or a specific phalanx is shortened. (Human Phenotype Ontology, HP_0011927)

Link: http://compbio.charite.de/hpoweb/showterm?id=HP:0011927
Set type: phenotype
Association: gene-phenotype associations by mapping disease genes to disease phenotypes
Measurement: association by data aggregation

Genes (274):
A2ML1, ABCA12, ABCC9, ACAN, ACVR1, ADAMTS10, ADAMTS2, ADAMTSL2, AKT1, ALOX12B, ALX3, ANKRD11, ANTXR2, ARHGAP31, ARID1A, ARID1B, ARL6, ARSL, ASXL1, ATP7A, ATRX, B3GALT6, B3GLCT, BBS1, BBS10,
BBS12, BBS2, BBS4, BBS5, BBS7, BBS9, BCR, BHLHA9, BMP2, BMP4, BMPR1B, BPNT2, BRAF, BRCA2, BRIP1, C12orf57, CANT1, CCDC22, CDKL5, CEP290, CHD7, CHN1, CHRNA1, CHRND, CHRNG,
CHST3, CILK1, CITED2, CLCN7, COL10A1, COL11A1, COL11A2, COL2A1, COMP, CRKL, CTSK, CUL4B, CUL7, DHCR7, DHODH, DOCK6, DYNC2H1, DYNC2I1, DYNC2I2, EDA, EDA2R, EFNB1, EIF2AK3, EIF4A3, EOGT,
EPHX1, ESCO2, EVC, EVC2, EXT1, FAM111A, FANCA, FANCC, FANCD2, FANCE, FBN1, FGD1, FGF9, FGFR1, FGFR2, FGFR3, FIG4, FLII, FLNA, FLNB, FOXG1, FTO, GABRD, GATA1, GATA4,
GATA5, GATA6, GDF1, GDF5, GGCX, GHR, GJA1, GJA5, GJB3, GJB4, GLI3, GNAS, GNAS-AS1, GPC3, GPC4, GPX4, H19, HBA1, HBA2, HDAC4, HDAC6, HDAC8, HESX1, HOXA13, HOXD13,
IFT122, IFT140, IFT172, IFT27, IFT43, IFT80, IGF1R, IHH, INPPL1, INSR, IRX5, JAG1, KAT6B, KCNAB2, KCNJ8, KDM5C, KDM6A, KLLN, KMT2A, KMT2D, KRAS, LBR, LIG4, LMNA, LRP4,
LTBP2, LZTFL1, MAPK1, MASP1, MBD5, MECP2, MED12, MGP, MIR17HG, MKKS, MKS1, MRPS16, MYCN, NFIX, NIPBL, NKX2-5, NOG, NOTCH1, NOTCH2, NPR2, NRAS, NSUN2, NTNG1, OFD1, PALB2,
PAPSS2, PAX3, PCNT, PCYT1A, PDE4D, PHF6, PIGL, PIGV, PIK3CA, PIK3R1, PITX1, POC1A, PORCN, PRDM16, PRKAR1A, PTCH1, PTCH2, PTDSS1, PTEN, PTH1R, PTHLH, PTPN11, PUF60, RAB23, RAB3GAP2,
RAD21, RAD51C, RAF1, RAI1, RB1, RBBP8, RBPJ, RECQL4, RIT1, RMRP, RNU4ATAC, ROR2, RPS19, RPS6KA3, RUNX2, SALL4, SDHB, SDHC, SDHD, SEMA3E, SETBP1, SF3B4, SH3PXD2B, SHOC2, SHOX,
SIL1, SIM1, SIX6, SKI, SLC26A2, SLC35D1, SLCO5A1, SLURP1, SLX4, SMAD4, SMARCA2, SMARCA4, SMARCB1, SMARCE1, SMC1A, SMC3, SOS1, SOX11, SOX9, SRCAP, STAMBP, STX16, SUFU, SULF1, TBC1D24,
TBX22, TBX3, TCF12, TCTN3, TFAP2A, TRIM32, TRIP11, TRPS1, TRPV4, TTC21B, TTC8, TWIST1, UPF3B, WASHC5, WDPCP, WDR19, WDR35, WNT5A, WNT7A, ZBTB20, ZDHHC15, ZDHHC9, ZFPM2, ZMPSTE24
